Organism: Danio rerio
Source: FishEnrichr library Phenotype GeneRIF
Set type: genes linked to the term through PubMed papers that mention both

Genes (25):
irx1b, htt, irx4a, gli2a, irx7, lhx2b, meis1b, 192346, dmd, cdx4, lgr4, gbx1, mib1, gsk3ba, zic4, hes3, egr2b, gli1, lgr6, lhx9, her8a, wnt8a, epb41l5, zic1, dtnba

Gene list: hindbrain neural plate
